# cortical dynamic polarity patch

Organism: Candida albicans SC5314
Source: Gene Ontology annotations
Aspect: cellular component
Evidence codes: IEA electronic annotation

A region of the cell cortex that contains a higher concentration of growth polarity factors than the surrounding cortex and that changes position over time. An example is found in fission yeast cells during early mating, in which the GTPase Cdc42 dynamically to discrete zones within the cortex prior to shmoo formation.

Genes annotated directly: located in, IEA (9):
- BEM1 (phosphatidylinositol-3-phosphate-binding protein)
- CDC24 (Rho family guanine nucleotide exchange factor)
- CDC42 (Rho family GTPase)
- HST6 (ATP-binding cassette alpha-factor transporter)
- MYO2 (myosin 2)
- RAS1 (Ras family GTPase)
- RGA2 (Rga2p)
- SEC6 (SNARE-binding exocyst subunit)
- YPT31 (Rab family GTPase)

Identifier: GO:0090726
Synonyms: dynamic polarity patch at the cell cortex
Parent terms: is a cellular anatomical structure; part of cell cortex
